Set: PAGOCLONE
Species: Homo sapiens
Database: Harmonizome dataset DGIdb Drug Targets 2026
Link: https://dgidb.org/results?searchType=drug&searchTerms=PAGOCLONE
Set type: drug
Association: protein-drug associations by data aggregation and curation
Measurement: association by data aggregation

Genes (16):
GABRB2, GABRG3, GABRA2, GABRQ, GABRG1, GABRE, GABRD, GABRB3, GABRB1, GABRG2, GABRP, GABRA4, GABRA6, GABRA3, GABRA5, GABRA1
